# non-syndromic X-linked intellectual disability 106

Organism: Homo sapiens
Source: Alliance of Genome Resources disease annotations
Evidence codes: IAGP association of genotype and phenotype; IEA electronic annotation

A non-syndromic X-linked intellectual disability that has material basis in hemizygous mutation in OGT on chromosome Xq13.1.

Associated genes (1):
- OGT (O-linked N-acetylglucosamine (GlcNAc) transferase): implicated via orthology, IEA based on sxc (Dme) | implicated, IAGP

Identifier: DOID:0080240
Synonyms: INTELLECTUAL DISABILITY, X-LINKED 106; MRX106; XLID106; X-linked intellectual developmental disorder 106; X-linked mental retardation 106
Parent terms: is a non-syndromic X-linked intellectual disability
